Kinase: PLK2 (polo like kinase 2)
Species: Homo sapiens
Database: KEA3, BioGRID 2021 library
Content: binding partners from BioGRID

Interacting proteins (51):
PAK2, EIF5B, RNF4, CSTF1, XPO1, CTSZ, RNASE7, C1orf226, MFN1, MYO18A, ANKRD28, CPA4, CTSV, APP, THRAP3, ALAD, SERPINA12, ANKRD44, EEF1A2, CCDC12, TSC1, UNK, LENG1, IGHG2, KLK7,
ITPR1, TSC2, CASK, POF1B, FXR1, RABL6, IRGQ, PCGF5, SAR1B, NEDD4, CDC20B, RTN4IP1, TAF8, SDR9C7, IGKC, SUGP1, VIRMA, DNTTIP1, SERPINA1, CIB1, FGD6, FBXW7, MPP3, SERPINB7, SNCA,
CENPU
